negative regulation of intrinsic apoptotic signaling pathway in response to osmotic stress
Canis lupus familiaris, Gene Ontology annotations

Any process that stops, prevents or reduces the frequency, rate or extent of intrinsic apoptotic signaling pathway in response to osmotic stress.

Identifier: GO:1902219
Synonyms: down regulation of intrinsic apoptotic signaling pathway in response to osmotic stress; down-regulation of intrinsic apoptotic signaling pathway in response to osmotic stress; downregulation of intrinsic apoptotic signaling pathway in response to osmotic stress
Parent terms: is a regulation of intrinsic apoptotic signaling pathway in response to osmotic stress; is a negative regulation of intrinsic apoptotic signaling pathway
Regulates: negatively regulates intrinsic apoptotic signaling pathway in response to osmotic stress
Aspect: biological process
Evidence codes: IMP mutant phenotype

Genes annotated directly (2):
- ARHGEF2 (Rho/Rac guanine nucleotide exchange factor 2): involved in, IMP PMID:22711822
- PTGER2 (prostaglandin E receptor 2): involved in, IMP PMID:21716255
